Gene set: PMC9538974-JCB 202111137 TableS3.xlsx-AD16 EX527 Up Genes GO BP-Unnamed 155
Species: Homo sapiens
Database: Enrichr library Rummagene signatures
Study: PMC9538974
Set type: gene sets mined from supplementary tables of open-access papers
Resource: https://rummagene.com/

Labelled up (10):
ADGRA2 BHLHE40 ENDOD1 KCNK15 MACROH2A1 NR0B1 PHACTR2 PPM1H RERE TRAF5
